Cell type: Purkinje cells, Brain
Species: Macaca mulatta
Database: singleCellBase
Papers: Single-cell-resolution transcriptome map of Human, chimpanzee, bonobo, and macaque brains
Tissue: Brain

Markers, PMID 32424074 (4):
- LMO7 (LIM domain 7)
- PCP4 (Purkinje cell protein 4)
- CALB1 (calbindin 1)
- NECAB2 (N-terminal EF-hand calcium binding protein 2)
